Compound: 2-Chloroadenosine
Species: Homo sapiens
Database: DSigDB
Evidence: ChEMBL activity

Targets (6):
- AVPR1B (arginine vasopressin receptor 1B): Potency 19438.4 nM
- HIF1A (hypoxia inducible factor 1 subunit alpha): Potency 6309.6 nM
- MAPK1 (mitogen-activated protein kinase 1): Potency 10000.0 nM
- RXFP1 (relaxin family peptide receptor 1): Potency 2181.0 nM; Potency 3981.1 nM
- RXFP2 (relaxin family peptide receptor 2): Potency 17324.5 nM
- TP53 (tumor protein p53): Potency 19952.6 nM
